microRNA set: positive regulation of growth hormone receptor signaling pathway (GO:0060399)
Species: Homo sapiens
Database: miEAA, GO Annotations indirect mature

microRNAs (28):
hsa-miR-135a-5p hsa-miR-429 hsa-miR-4502 hsa-miR-6776-5p hsa-miR-6796-3p hsa-miR-125b-5p hsa-miR-335-5p hsa-miR-200c-3p hsa-miR-548as-3p hsa-miR-3201 hsa-miR-8485 hsa-miR-125a-5p hsa-miR-4314 hsa-miR-200b-3p hsa-miR-8084 hsa-miR-101-3p hsa-miR-4791 hsa-miR-4738-3p hsa-miR-6861-5p hsa-miR-216a-5p hsa-miR-568 hsa-miR-4790-3p hsa-miR-375-3p hsa-miR-195-5p hsa-miR-204-5p
hsa-miR-5692a hsa-miR-7151-5p hsa-miR-16-5p
